Organism: Xenopus tropicalis
Source: Alliance of Genome Resources disease annotations
Evidence codes: IEA electronic annotation

Associated genes (3):
- tardbp (TAR DNA binding protein): implicated via orthology, IEA based on TARDBP (Hsa), TBPH (Dme), Tardbp (Mmu), tdp-1 (Cel)
- sod1 (superoxide dismutase 1): implicated via orthology, IEA based on SOD1 (Hsa)
- atxn2 (ataxin 2): implicated via orthology, IEA based on ATXN2 (Hsa)

Disease: amyotrophic lateral sclerosis type 10
An amyotrophic lateral sclerosis that has material basis in mutation in the TARDBP gene on chromosome 1.
Identifier: DOID:0060201
Synonyms: ALS10; amyotrophic lateral sclerosis 10; AMYOTROPHIC LATERAL SCLEROSIS 10 WITH OR WITHOUT FRONTOTEMPORAL DEMENTIA
Parent terms: is a amyotrophic lateral sclerosis
